Organism: Rattus norvegicus
Source: Gene Ontology annotations
Aspect: molecular function
Evidence codes: IEA electronic annotation; ISO sequence orthology

Genes annotated directly (1):
- Nsd3 (nuclear receptor binding SET domain protein 3): enables, IEA; ISO

GO term: histone H3K27 dimethyltransferase activity
Catalysis of the reaction: L-lysyl27-[histone H3] + 2 S-adenosyl-L-methionine = 2 H+ + N6,N6-dimethyl-L-lysyl27-[histone H3] + 2 S-adenosyl-L-homocysteine. This reaction is the successive addition of two methyl groups to the unmethylated lysine residue at position 27 of histone H3, producing histone H3K27me2.
Identifier: GO:0140952
Synonyms: histone H3-K27 dimethylase activity; histone H3K27 dimethylase activity; histone H3K27 mono/dimethylase activity; histone lysine N-dimethyltransferase activity (H3-K27 specific)
Parent terms: is a histone H3K27 methyltransferase activity
